LAMA-84
Homo sapiens, Harmonizome dataset COSMIC Cell Line Gene Mutation Profiles

Human chronic myeloid leukemia in blast crisis; established from the peripheral blood of a 29-year-old woman with chronic myeloid leukemia. (BRENDA Tissue and Enzyme Source Ontology, BTO_0004465)

Set type: cell line
Association: gene-cell line associations by mutation of gene in cell line
Measurement: gene mutation by data aggregation

Genes (334):
MYH6, TTI1, NUP93, ZDHHC9, MEGF10, DRD5, TTN, MPPED1, PLCD3, NAV3, CKAP4, CHRD, GFM1, KIR3DX1, TULP1, PER1, VPS37D, ZGPAT, UMOD, KRT33B, GPR31, GPS1, PDZD2, DIP2C, KIF13A,
SEMA6C, NIN, VCAM1, SHROOM2, CPEB1, ODAD2, KLHL1, GRK4, DCAF5, ZNF275, MATN4, CHD9, ANO10, OR6T1, NRSN1, ANK2, NRG4, CACHD1, DDX1, GDF15, APOBEC3B, CEP164, DOK7, CDH26, PI4K2A,
ZSCAN22, CLCA2, RAB40B, GNA14, NHSL2, TSLIG3C, PIK3C2G, HSF1, HRNR, ZNF446, SLC44A5, GOLGA6L10, B3GALNT1, EIF4G1, LAMB2, SI, ARHGAP1, ZNF793, GRAP2, CACNA1H, GCDH, ACBD5, PLEKHO2, NAALADL1, FANCM,
KCNA1, ATXN2, NOX4, RFX7, IFT140, TRAF3, DMBT1, QRFP, PACS2, SLC6A20, PIEZO1, CABLES1, IFI30, SYNE1, OSMR, LTK, ZFHX2, LIPN, WFDC1, FAM3C, MDN1, UBE2NL, ZAP70, HECTD2, MYH7,
KRTAP26-1, BBS10, TP53, MTMR7, IMPG2, BMS1, FCRL1, WNT2, HSP90AB1, TGM4, ERRFI1, FLRT3, DHX37, ADAMTSL4, ZNF250, NR3C2, SLFN11, ATXN2L, NFXL1, OR6S1, PTCHD4, NQO1, PTPN21, NACA, ERO1A,
KRTAP5-10, ANKRD30B, KDM6B, CARMIL1, TENM1, FCRL2, OR52N4, KIAA1671, OFD1, ANKRD11, F8, WRN, CEP57, HDAC7, AARS2, ZNF25, MAPK7, OXSM, MYO1A, CRLF3, HYDIN, ITGB2, SLC10A7, ZDHHC8, MAPKAPK5,
TUB, SEC61A1, STXBP2, AIFM1, H2AZ1, CAMSAP2, MDH2, SLC23A2, WDR36, ZNF7, RBM6, RNPEP, BORCS5, STOX2, PRF1, MSANTD4, TUBGCP5, KRT76, SFSWAP, GNAS, TSKS, ZNF527, ZMYM2, TRIML2, ATP10B,
LRP5, SUCLG2, DALRD3, HLA-C, TEX10, DNAH3, DNAH17, HS3ST1, BRI3BP, LEPR, EXD2, PDPN, LIMCH1, AK9, GRIN3A, WDR7, ARHGEF17, PPP1R3A, NSMAF, SHCBP1, CSF3R, KPNB1, TTC22, CALU, ZNF850,
SYCP2L, SLC15A2, EP400, CHD2, TGFBR1, WNT6, PSAP, CKMT1B, TMC8, SLC35A5, H1-1, ITGB7, FANCB, MDGA1, EMC8, ATP6V0C, BLTP3B, HCRTR1, ABCA9, SYTL1, SKIC3, CNGA1, TBC1D9, SYNJ2, FBXO25,
ALG8, OR5T3, OPN1MW2, IL20RA, TCEA3, KLK11, OR56A3, ZNF695, CYP4V2, HS3ST5, ADGRF5, PER3, FLG, PCMTD1, TMEM38A, APP, EP400P1, PCDH1, POLD1, ARHGEF26, SURF2, TRAPPC8, NPC1L1, PKHD1, IBTK,
SIX2, PARP12, SBF1, COTL1, SORL1, TIAM2, ADAM11, SEPTIN9, FREM3, PCDHB10, SLC22A17, POF1B, COL21A1, HSPA1L, LEUTX, STAB2, FRK, CSGALNACT2, AAAS, MOB4, CFAP74, APOH, MAP3K12, H2BC17, CEP131,
GSE1, PGC, HNRNPA3, ADGRF2P, ITPKB, ZNF552, CCL4L1, SIK3, DGCR6L, CCNT1, ESF1, GRIA3, TASOR, ZNF717, ZFYVE28, MUC4, SRRM2, EHMT1, ZFHX3, NFASC, PKP2, EIF3M, ANKRD28, ALPK3, NEBL,
PTPN1, SPAG4, DYNC1H1, TTC12, ADAMTSL2, MAP3K21, ADGRE4P, NUDT17, OR10V1, COG8, MYH7B, FAT4, RLBP1, PAK4, CDK11B, NOVA1, BRAT1, GOLM2, CCKAR, FBN1, SPEN, ZNF764, LAPTM4B, PNPLA6, KLHL18,
CCDC169, ADCY10, NOTCH2NLA, AACS, LMTK3, TUBE1, NCKAP5, GOLGA6C, ASXL1
